Kinase: CLK2 (CDC like kinase 2)
Organism: Homo sapiens
Source: KEA3, mentha library
Content: binding partners from mentha

Interacting proteins (115):
- ACIN1 (apoptotic chromatin condensation inducer 1)
- AKT1 (AKT serine/threonine kinase 1)
- ASPSCR1 (ASPSCR1 tether for SLC2A4, UBX domain containing)
- ATR (ATR checkpoint kinase)
- ATRIP (ATR interacting protein)
- BCLAF1 (BCL2 associated transcription factor 1)
- BRCA1 (BRCA1 DNA repair associated)
- CACTIN (cactin, spliceosome C complex subunit)
- CASC3 (CASC3 exon junction complex subunit)
- CDKN2A (cyclin dependent kinase inhibitor 2A)
- CDX1 (caudal type homeobox 1)
- CLASRP (CLK4 associating serine/arginine rich protein)
- CLK1 (CDC like kinase 1)
- CLK2 (CDC like kinase 2)
- CLK3 (CDC like kinase 3)
- CPSF1 (cleavage and polyadenylation specific factor 1)
- CPSF2 (cleavage and polyadenylation specific factor 2)
- CPSF4 (cleavage and polyadenylation specific factor 4)
- CPSF7 (cleavage and polyadenylation specific factor 7)
- DDIT4L (DNA damage inducible transcript 4 like)
- DDX5 (DEAD-box helicase 5)
- ECE1 (endothelin converting enzyme 1)
- EHHADH (enoyl-CoA hydratase and 3-hydroxyacyl CoA dehydrogenase)
- ELAVL2 (ELAV like RNA binding protein 2)
- EPB41L2 (erythrocyte membrane protein band 4.1 like 2)
- FAAP24 (FA core complex associated protein 24)
- FANCM (FA complementation group M)
- FIP1L1 (factor interacting with PAPOLA and CPSF1)
- GLYR1 (glyoxylate reductase 1 homolog)
- GMCL1 (germ cell-less 1, spermatogenesis associated)
- GPALPP1 (GPALPP motifs containing 1)
- GPATCH8 (G-patch domain containing 8)
- GSPT2 (G1 to S phase transition 2)
- GTPBP2 (GTP binding protein 2)
- HNRNPF (heterogeneous nuclear ribonucleoprotein F)
- HNRNPM (heterogeneous nuclear ribonucleoprotein M)
- HSP90AA1 (heat shock protein 90 alpha family class A member 1)
- HSP90AB1 (heat shock protein 90 alpha family class B member 1)
- HUWE1 (HECT, UBA and WWE domain containing E3 ubiquitin protein ligase 1)
- JPH4 (junctophilin 4)
- KLHL2 (kelch like family member 2)
- LNX1 (ligand of numb-protein X 1)
- LUC7L (LUC7 like)
- LUC7L2 (LUC7 like 2, pre-mRNA splicing factor)
- LUZP4 (leucine zipper protein 4)
- MDK (midkine)
- MRPL4 (mitochondrial ribosomal protein L4)
- MTREX (Mtr4 exosome RNA helicase)
- NCOA5 (nuclear receptor coactivator 5)
- NKTR (natural killer cell triggering receptor)
- NXF1 (nuclear RNA export factor 1)
- PABPC1 (poly(A) binding protein cytoplasmic 1)
- PKP2 (plakophilin 2)
- PNN (pinin, desmosome associated protein)
- PPHLN1 (periphilin 1)
- PRM1 (protamine 1)
- PRP4K (pre-mRNA processing factor kinase PRP4K)
- PRPF38A (pre-mRNA processing factor 38A)
- PSME3 (proteasome activator subunit 3)
- PTPN1 (protein tyrosine phosphatase non-receptor type 1)
- RBBP6 (RB binding protein 6, ubiquitin ligase)
- RBM39 (RNA binding motif protein 39)
- RBM7 (RNA binding motif protein 7)
- RBMXL1 (RBMX like 1)
- REPIN1 (replication initiator 1)
- RNF8 (ring finger protein 8)
- RNPS1 (RNA binding protein with serine rich domain 1)
- RSBN1L (round spermatid basic protein 1 like)
- RSRP1 (arginine and serine rich protein 1)
- SDCBP (syndecan binding protein)
- SETD2 (SET domain containing 2, histone lysine methyltransferase)
- SNIP1 (Smad nuclear interacting protein 1)
- SNRNP70 (small nuclear ribonucleoprotein U1 subunit 70)
- SNRPN (small nuclear ribonucleoprotein polypeptide N)
- SON (SON DNA and RNA binding protein)
- SRPK2 (SRSF protein kinase 2)
- SRRM1 (serine and arginine repetitive matrix 1)
- SRRT (serrate, RNA effector molecule)
- SRSF10 (serine and arginine rich splicing factor 10)
- SRSF12 (serine and arginine rich splicing factor 12)
- SRSF3 (serine and arginine rich splicing factor 3)
- SRSF8 (serine and arginine rich splicing factor 8)
- THRAP3 (thyroid hormone receptor associated protein 3)
- TNPO3 (transportin 3)
- TOPBP1 (DNA topoisomerase II binding protein 1)
- TRA2A (transformer 2 alpha homolog)
- TRIM27 (tripartite motif containing 27)
- TRIM50 (tripartite motif containing 50)
- U2AF1 (U2 small nuclear RNA auxiliary factor 1)
- U2AF2 (U2 small nuclear RNA auxiliary factor 2)
- UBE2I (ubiquitin conjugating enzyme E2 I)
- UBL5 (ubiquitin like 5)
- WDR33 (WD repeat domain 33)
- YTHDC1 (YTH N6-methyladenosine RNA binding protein C1)
- YWHAG (tyrosine 3-monooxygenase/tryptophan 5-monooxygenase activation protein gamma)
- ZC3H14 (zinc finger CCCH-type containing 14)
- ZC3H18 (zinc finger CCCH-type containing 18)
- ZCCHC8 (zinc finger CCHC-type containing 8)
- ZNF136 (zinc finger protein 136)
- ZNF263 (zinc finger protein 263)
- ZNF30 (zinc finger protein 30)
- ZNF317 (zinc finger protein 317)
- ZNF394 (zinc finger protein 394)
- ZNF398 (zinc finger protein 398)
- ZNF436 (zinc finger protein 436)
- ZNF440 (zinc finger protein 440)
- ZNF473 (zinc finger protein 473)
- ZNF491 (zinc finger protein 491)
- ZNF558 (zinc finger protein 558)
- ZNF638 (zinc finger protein 638)
- ZNF764 (zinc finger protein 764)
- ZNF768 (zinc finger protein 768)
- ZNF837 (zinc finger protein 837)
- ZRSR2 (zinc finger CCCH-type, RNA binding motif and serine/arginine rich 2)
- ZSCAN21 (zinc finger and SCAN domain containing 21)
